# glycerol-3-phosphate metabolic process (GO:0006072)

Organism: Mus musculus
Source: miEAA, GO Annotations indirect mature

microRNAs (4):
- mmu-miR-124-3p
- mmu-miR-103-3p
- mmu-miR-324-3p
- mmu-miR-26a-5p
